Organism: Homo sapiens
Source: Harmonizome dataset CTD Gene-Chemical Interactions
Set type: chemical
Association: gene-chemical associations by manual literature curation
Measurement: association by literature curation

Genes (7):
PLCG1, MAPK3, PDGFB, MAPK1, NFKBIA, PDGFRB, NOS2

Gene list: vitisin A
Link: http://ctdbase.org/detail.go?type=chem&acc=C412469
